negative regulation of cortisol biosynthetic process
Sus scrofa, Gene Ontology annotations

Any process that stops, prevents, or reduces the frequency, rate or extent of cortisol biosynthetic process.

Identifier: GO:2000065
Synonyms: negative regulation of cortisol biosynthesis; negative regulation of cortisol formation; negative regulation of cortisol synthesis
Parent terms: is a negative regulation of glucocorticoid biosynthetic process; is a negative regulation of alcohol biosynthetic process; is a regulation of cortisol biosynthetic process
Regulates: negatively regulates cortisol biosynthetic process
Aspect: biological process
Evidence codes: IEA electronic annotation; ISS sequence or structural similarity

Genes annotated directly (2):
- BMP2 (bone morphogenetic protein 2): involved in, IEA
- F1RTW1: involved in, ISS
